Extravillous trophoblasts cells, Placentas
Mus musculus, singleCellBase

Papers: A single-cell survey of the Human first-trimester placenta and decidua
Tissue: Placentas

Markers, PMID 30402542 (3):
- DIO
- HLA-G
- LAIR2
